PD085343
Homo sapiens, Probes & Drugs

Targets (5):
- CCNE1 (cyclin E1): cellular pActivity 6.98
- AURKA (aurora kinase A): cellular pActivity 6.79
- CDK2 (cyclin dependent kinase 2): cellular pActivity 7.19
- CDK3 (cyclin dependent kinase 3): cellular pActivity 6.98
- GRK2 (G protein-coupled receptor kinase 2): cellular pActivity 8.43
